Organism: Homo sapiens
Source: ChEA3 tissue library, ovary
Content: genes co-expressed with the factor in samples of this tissue

Co-expressed genes (300):
TRIM38, SLFN5, EPSTI1, OAS2, FTO, SFT2D2, MORC4, TCTN1, TMEM45A, FRK, BTN3A1, AGO3, ADAMTSL3, PECAM1, XAF1, CYSLTR1, OAS1, CCDC90B, TRIM22, ZNF766, KPNA5, GBP4, SULT1B1, FPR3, SLC18A1,
CTSS, MTRFR, ALG11, APOL4, ZNF397, CEP350, NCALD, RNF213, LRRC69, ORC4, MDM4, DSC2, ABCA1, BTN3A3, ZNF471, PARP14, ETNK1, ZNF670-ZNF695, ODF2L, HOOK3, IFI6, TMEM212, C1QB, CMPK2, ZC3H11D,
C1QA, HLA-DQA1, TBC1D8B, BTN3A2, IFNAR2, BAIAP2L1, C3, CYP3A5, ST8SIA4, ARID4B, TRANK1, WDPCP, LILRB4, TIGD1, USP33, SPG11, ZBTB20, ZNF141, SYNRG, IFIH1, CYBB, ZBTB37, SVIL, F13A1, PLEKHA3,
PLXDC2, SULF1, CLN5, SLCO2B1, ZNF587, NANOG, AC004076.9, TMEM182, ADA2, DTX3L, CFAP54, GBP1P1, CLEC2D, PHC3, FAM241A, FAM20A, NOPCHAP1, SAMD12, GPM6A, GEMIN6, SHC4, SOD2, ZPR1, ERBB3, RPAP2,
ZNF844, UPF2, RBM28, RTP4, FCGR3A, C2, SCD5, PLXDC1, IFT172, ADGRF5, TUT7, SLC37A1, ADCY2, CREBRF, ZC3H6, FAM228B, KB-1980E6.2, HEPACAM, C1S, ZKSCAN1, NFIA, ZNF789, PSMB8, GSG1, MECOM,
GUCY1A2, ADAM32, KCNAB1, NEDD4, ZNF26, SPATA13, RP11-10O17.1, KDM7A, MS4A6A, RPS20P4, GBP1, ZNF490, RILPL2, KLHL24, CCR4, RP11-216N14.7, MAP3K7CL, GLUL, IFI44L, C4orf36, SHPRH, ARHGAP15, BLOC1S6, ERAP1, ATAT1,
RUFY3, ELMOD3, PEAK1, RP11-15G8.1, COL1A2, SPINK9, IRF1, USP8, TPH1, CFLAR, CASP10, GDPGP1, SPTLC3, ZFYVE26, LRRC37A, RASEF, HTN3, LPP, IGSF6, PTCH2, KCNE4, N4BP2L2, KIAA1217, ZNF302, RP11-296E7.1,
TFEC, MX1, COL6A3, APOBEC3C, SCPEP1, UBN2, ZNF662, ABCC9, C20orf96, PLEKHM3, MIPOL1, INO80C, ZNF726, SUMO2P1, INMT, RASSF4, GDAP2, GBP3, C1R, RPL14P1, PCMTD1, NAALADL2, SENP6, CROCCP3, GBP2,
MARCKSL1P2, MARVELD2, ATXN3, ASTN2, CNOT2, SON, HLA-C, RP11-631M6.2, ZNF660, INTS3, CARD8, CA5A, AKAP9, ZNF608, TCF4, PTPRC, HLA-B, ASB3, CFL1P1, DR1, RP11-192M23.1, GOLPH3L, GYG2P1, RBM43, LPAR4,
TNRC6B, SHOX, CD53, OAS3, GIMAP4, TEP1, VSTM4, DRC11, NME7, KLRK1, CDKL5, ATF7IP, MMP2, ZNF277, STAT1, SSTR2, PSD4, MGAT4A, TOR1AIP2, ATG7, HNMT, TRIM69, INTU, CDH11, RP11-153M7.3,
PRELP, RGMA, TLR4, ZNF765, ZNF785, SLC38A6, GUCY1A1, PATJ, FSIP2, LAIR1, AL136097.1, LY9, ASB4, HYCC2, HLA-A, CACNA1A, MED28, PLEKHO1, TBCK, BNIP3P37, MPV17L, COG7, TEX9, MR1, KIAA1328,
LCP1, ZNFX1, HLA-DRB1, ST6GAL1, SGPP2, CTD-3006G17.2, F11R, SP100, MSR1, LSM8, POLR1HASP, ZSCAN30, PARP9, GIMAP8, SAMD9L, RHD, AP4S1, PDZD2, XRN1, FUT2, KMT2C, CRYBB2P1, APOL6, ETV6, AC008072.1

Transcription factor: STAT2 (signal transducer and activator of transcription 2)
